Relations of Homo sapiens RPS20 in MSigDB transcription factor motif sets, through Pathway Commons

RPS20 has its expression controlled by BACH1; BACH2; E2F1; E2F4; ETS2; JUN; RB1; TFDP1; TFDP2.